salm (spalt major)
Drosophila melanogaster, TFLink, small- and large-scale evidence

Targets (8):
CG17834, CG7943, eIF2Bbeta, Hnf4, NaCP60E, RpL32, RpL41, Ugalt
